Organism: Xenopus tropicalis
Source: Gene Ontology annotations
Aspect: biological process
Evidence codes: IBA biological aspect of ancestor; IEA electronic annotation

Genes annotated directly (2):
- elfn1 (extracellular leucine-rich repeat and fibronectin type III domain containing 1): acts upstream of or within, IEA
- elfn2 (extracellular leucine-rich repeat and fibronectin type III domain containing 2): acts upstream of or within, IEA

Genes annotated directly: involved in, IBA (11):
- cdh6 (cadherin 6)
- tenm4 (teneurin transmembrane protein 4)
- lrrc4 (leucine rich repeat containing 4)
- lingo1 (leucine rich repeat and Ig domain containing 1)
- tenm2 (teneurin transmembrane protein 2)
- cdh9 (cadherin 9, type 2 (T1-cadherin))
- lrrc4c (leucine rich repeat containing 4C)
- cdh10 (cadherin 10, type 2 (T2-cadherin))
- tenm1 (teneurin transmembrane protein 1)
- tenm3 (teneurin transmembrane protein 3)
- lrrc4b (leucine rich repeat containing 4B)

GO term: synaptic membrane adhesion
The attachment of presynaptic membrane to postsynaptic membrane via adhesion molecules that are at least partially embedded in the plasma membrane.
Identifier: GO:0099560
Synonyms: synapse adhesion between pre- and post-synapse
Parent terms: is a cell-cell adhesion; part of synapse organization
